Organism: Homo sapiens
Source: Enrichr library ProteomicsDB 2020
Set type: proteins with high abundance in a cell line or tissue by mass spectrometry
Resource: https://www.proteomicsdb.org/

Genes (493):
COMTD1, TBX3, RPS19BP1, PTCD1, SETX, PRKACG, NMD3, APOBEC3C, CCDC50, DENND3, DCAF5, PINX1, UBR5, CSPP1, FXN, SENP7, HERPUD1, GPAA1, LRRK1, COPS5, CENATAC, TMEM143, ATF3, FAF1, AK6,
ZBTB1, TOMM40L, CEP89, LYRM4, MAP3K4, ILKAP, NSRP1, PHF21A, AHDC1, TTF2, LAMTOR1, PLXNB2, PLEKHF1, NIF3L1, YME1L1, TNIP1, MAP4K1, TTN, PRIM2, NSUN5, UNC93B1, REEP4, DDX24, SYVN1, MRPL27,
PHC3, MRPL55, NOL12, KIN, MRPL44, HUS1, TTC33, ERCC1, COMMD8, TMEM131L, ZNF622, SPCS2, NGLY1, SEC24B, TP53BP1, RWDD1, FMR1, AKAP11, PTTG1IP, ABCB7, NOM1, TIPRL, PSMD3, RBM22, SSR3,
HERC1, PSMB9, STAT3, PRC1, RSL24D1, PLCG2, RNF113A, NDEL1, IFIT5, SIK2, SAP30, FAM111A, CNOT4, VPS36, LMTK2, SLC35F2, FIP1L1, GSDMD, PHIP, KIF3B, TRERF1, TMEM214, PPP6R1, COQ9, CASZ1,
QTMAN, ENPP4, CD58, TOP2B, FSAF1, MT-ND1, SLC35B2, RAB9A, THOC7, WIPI2, COQ3, PRIM1, IPCEF1, EIF3H, PIBF1, FBXO22, AGAP3, NUP98, RFXAP, LY75, URB2, EMC1, MKI67, BET1L, IVL,
NCF2, UFD1, ARID3B, TACC1, NUP50, SMC6, SFSWAP, CCNA2, USP40, TXLNA, ATP6V1H, MRPL46, C8orf33, AP3D1, PARN, ISG20L2, MED6, HLA-E, METTL5, CDIPT, NDE1, UCHL5, PLEKHM1, AHCTF1, ANKZF1,
UBR4, PHF12, MIEN1, EEF2K, MLYCD, CDCA8, FPGS, TNRC18, NUMA1, CIRSR, PLXNA2, CHD1, MRPL19, TTC7A, FOCAD, ZNF891, TMEM245, TSC2, CR2, TPCN1, GIT2, EVI5, NADSYN1, TBC1D15, F10,
GPN1, SEC62, SREBF2, STK17A, PEX1, TRMT11, NAPG, SFT2D2, POLR1A, MRPS31, LRRC20, GIMAP2, METTL14, WDHD1, INTS1, MCOLN2, ELOA, IGHMBP2, HSPA14, GMEB2, PTK2B, PPIP5K2, ASCC2, BARD1, ORMDL2,
SEC23B, CEP97, NACC1, GTPBP3, ACTR5, MT-CYB, TBC1D25, ZBTB7A, DCP1A, TMX1, NAGA, URM1, COPS6, LARP6, GMEB1, STK38L, TMX2, KDM6A, LACTB, THTPA, RBM34, ARF5, IGHD, PAAF1, SLC16A10,
MRPL22, TAF4, DESI1, CELF1, LMAN2L, SSBP4, FXYD2, FBXO11, NUB1, MRPL3, ZNF598, NBAS, WDR48, TSLIG1, POLR1E, SFXN2, DRAP1, SNRPB, ACAP1, ANKRD35, FCER1G, DTNBP1, YKT6, BOP1, PSMG2,
COMMD6, REEP5, NEURL4, SAMD9L, MRPL48, PKD1, ASF1B, C17orf75, ZNF574, SLC2A6, ITGB8, ERLEC1, GOLT1B, SH3KBP1, TRIM56, WDR81, EPHX2, PSMG1, THAP11, SEL1L, PPWD1, MACF1, PELO, PTER, FAM32A,
OPA3, BCOR, PDCD11, INTS3, TLR7, EPC1, REXO4, ATG101, ARID1A, EMC7, SLFN13, COG8, GTF2IRD1, ZBTB33, ANAPC1, NEDD9, CDC73, MRPL52, TRAPPC1, HDGFL2, COG3, GPRIN3, NSF, TRPV2, YIF1A,
TMEM70, UTP6, PALM2AKAP2, SGTA, APTX, PRPS1, GTPBP1, NMNAT1, MTPAP, ACTR3B, POLI, LYST, NOB1, LPXN, NUP153, PES1, RHOF, SRP19, GAK, ZNF460, RBM19, GATAD2B, PIK3R1, MMGT1, NOPCHAP1,
NUP88, TMEM192, MRPL35, TSPYL5, TRIM22, ZNF668, SLC12A6, ANKIB1, MRPL24, SON, BAX, RASSF5, HRAS, ARHGAP39, KIAA0319L, RAB3GAP1, NRBP1, AKAP8L, CTU2, OXSM, STK33, TTC21B, INSR, DLGAP5, GMPPB,
KMO, LATS1, CWF19L1, CHMP2B, CIB1, IFI44, SEMA7A, CCDC124, ATP2B3, GGA1, DYRK1A, MIOS, EXOSC10, DDX27, ACSM3, CLP1, AGFG2, CPSF4, NCOA2, POLK, WARS2, UBE2G1, NDUFS8, ZBTB2, CASP7,
DNAJC19, FASTKD5, ATP13A3, RPL36AL, UTP18, SNX14, IST1, CNOT1, MRPL51, DDA1, VMA22, CCDC90B, BMS1, AP2A1, GINS4, ERCC3, EIF2B3, RPS6KB2, WBP11, TNRC6C, SLC20A1, IREB2, TOE1, EIF5B, PHACTR4,
PISD, STX5, SACS, HYPK, EIF3G, TSLIG3A, APAF1, NCBP2, NBN, GGA3, CTNNBL1, FAM149B1, EIF4G2, BLK, UBE2Z, SLC30A1, VMA12, PITPNB, SNW1, RILPL2, PEX16, GCA, COMMD3, E2F4, SCARB2,
LENG1, TBL2, WDR76, SLC25A20, CCAR1, RNF185, ZDHHC20, NOP2, SENP6, SDHD, ARFGAP3, DDX28, TANK, STAM, ALG11, CRELD2, ARAF, NUF2, ANAPC7, BAG5, CNOT2, CRBN, MLH1, FAM120A, KCTD5,
LSM14A, CYFIP2, PPP6R3, RRP15, GMIP, MRPL17, ABL1, ALG9, MTX1, ABCF3, TM7SF3, UFL1, CD38, GAS2, BCAS2, SMCHD1, WDR12, SLC1A4, TEX264, MRFAP1, NAPSA, CBX8, APIP, WDR5, MYO1E,
IRF2, ETV6, HLA-DMB, HLA-DQA1, FAAP100, HDAC6, REST, MTHFR, PRPF39, TNFAIP3, STARD13, SRP54, ADAT1, MANSC1, IBTK, DNAJC15, CBFA2T2, RGL2

Gene set: Lymphoblastoid BTO:0000773 X126.126 HM42.GM12878
